hypogonadotropic hypogonadism 19 with or without anosmia
Homo sapiens, Rat Genome Database disease ontology annotations

A hypogonadotropic hypogonadism that has material basis in heterozygous mutation in the DUSP6 gene on chromosome 12q22, sometimes in association with mutations in other genes.

Identifier: DOID:0090090
Synonyms: DUSP6-related condition; HH19
Parent terms: is a autosomal dominant disease; is a hypogonadotropic hypogonadism; is a Olfaction Disorders
Evidence codes: IAGP association of genotype and phenotype

Genes annotated directly (1):
- DUSP6 (dual specificity phosphatase 6): IAGP from OMIM
